# delta(3,5)-delta(2,4)-dienoyl-CoA isomerase activity

Organism: Homo sapiens
Source: Gene Ontology annotations
Aspect: molecular function
Evidence codes: IBA biological aspect of ancestor; IEA electronic annotation

Catalysis of the reaction: a (3E,5Z)-dienoyl-CoA = a (2E,4E)-(5,6-saturated)-dienoyl-CoA.

Genes annotated directly (1):
- ECH1 (enoyl-CoA hydratase 1): enables, IEA; IBA

Identifier: GO:0051750
Synonyms: delta(3,5),delta(2,4)-dienoyl-coenzyme A isomerase activity; delta3,5-delta2,4-dienoyl-CoA isomerase activity
Parent terms: is a intramolecular oxidoreductase activity, transposing C=C bonds
